ZNF782 (zinc finger protein 782)
Homo sapiens, ChEA3, GTEx co-expression library

Content: the 300 genes whose expression follows the factor's most closely across GTEx samples

Co-expressed genes (300):
ZNF33B, EDRF1, MED23, ZNF525, AGAP5, CEP57, TTC17, CEP295, TRIM52, ZSCAN12, CCNT2, CENPC, ZNF202, ZNF789, N4BP2, MGA, U2SURP, ZNF140, GOLGA8B, IQCB1, FSCN2, CXXC1, MCM3AP-AS1, NAA16, ZFAND1,
ZBTB26, EEF1AKMT3, TMEM51-AS1, NRG4, GVQW3, GOLGA8A, MFSD8, SPIN3, MON2, KRIT1, DGCR8, ANKRD36B, ZNF37A, SLC38A9, ENKD1, CDK13, CPSF6, KMT5B, ZNF596, ZNF493, ZNF518A, METTL3, LENG8-AS1, MNX1-AS1, EDRF1-AS1,
ZNF496, MSH6, ANKRD49, LTN1, ARID4B, HAUS3, KDM4C, DDX55, TASOR, PAXIP1, RBM25, NUP160, SECISBP2, ZNF816, ZNF567, WDR33, CDAN1, RBM12B, ORC2, ZNF207, CTDSPL2, POLG2, DCAF17, KIN, POLR1HASP,
UHRF2, SMC5, PMS2P3, ZNF384, PIKFYVE, MNX1, ANKRD36, CEP95, ZNF85, ZSCAN9, SASS6, CNNM3, KSR1, COG3, LINC01238, ITFG2, ZNF300, BDP1, MNX1-AS2, LARP1B, HAUS5, BIRC6, PAN3, PNN, INTS8,
ZNF100, ZNF852, LINC01237, ZNF175, TAF4, RBMX, RAD51-AS1, PAXBP1, STAG3L5P, ANKHD1, ZCCHC8, DPH7, MFN1, GGA2, ANKAR, PPWD1, PDIA2, UTP6, RCCD1, IRAK1BP1, MTBP, MIR4453HG, RPL32P3, ZNF709, ZNF627,
OGFOD2, CEP192, ZNF33A, MAP3K21, RBM26, YTHDC2, CTPS2, PRPF38B, MKS1, SFPQ, RSBN1L, PNLIPRP1, TAS2R14, PRPF39, PAXIP1-DT, RBBP4, ZNF737, CLHC1, ZNF318, TMEM147-AS1, SETD6, RBM41, ZNF620, ZNF182, CLUHP3,
CREBZF, CCDC183-AS1, ZNF891, UBN2, YEATS4, SRSF11, BHLHA15, SNRNP200, CCDC66, RNF139-DT, H4C16, USP48, GP2, FUBP1, TCERG1, CEP120, RSPRY1, CEP44, THAP6, ZNF594, UBXN4, BBIP1, ERO1B, PWWP2A, CEL,
IFT20, CELA3A, DNMT3B, NUP35, PHIP, FAAP100, RFC1, ZNF180, ZNF785, ZNF337, ZNF19, ZNF66, TUBGCP6, ZSCAN2, SETDB1, PRSS16, RBM45, SHPRH, SETDB2, ZNF678, TRMT13, PCID2, RNF214, KIRREL2, C2orf92,
POM121, ZCCHC7, CTRB1, NUP54, CEP164, NONO, PPP2R2D, SEC22A, SLC33A1, SMARCAD1, PPIP5K2, SCLY, THUMPD3-AS1, TC2N, METTL14, PLPP6, MTA1, DDX27, ZFP62, TIA1, EED, ZNF793, KLK1, FAM24B, WDR27,
BRD2, PDX1, KHDC4, EPB41L4B, SND1, TMEM161B, ZNF662, TIMCC, BCLAF1, ODR4, NPM1, INTS11, ING3, RUSF1, SPINK1, ZNF44, ZNF573, LMF2, ZNF572, ZNF90, ZSCAN29, PRSS3, GOSR1, PRORSD1P, SEL1L,
SCTR, ZNF345, SUPT16H, CPA1, CARNMT1, CCNC, USP45, PLA2G1B, NUP85, SPAG4, TRIM33, RBPJL, RFXAP, VPS54, ARMCX5, USP1, RBAK, PLPP5, ZNF841, TBP, RBL2, RNPC3, PDCD4, TARBP2, KMT2A,
ZNF606, SLC30A2, ZNF257, ZNF354B, RAB7A, IL22RA1, ZNF28, ZRANB2, SLC43A1, HNRNPA3, TIFA, ZNF599, ZFP30, CELA3B, XPO5, ZNF681, NR5A2, CPB1, IQCC, TBCCD1, KRABD5, PRPF3, ADGRF3, PIGO, PMS1
